# larval heart dorsal fibers

Organism: Drosophila melanogaster
Source: Alliance of Genome Resources curated wild-type expression

Fibers attaching the dorsal vessel to the roof of the dorsal sinus.

Genes expressed here (1):
- abd-A (abdominal A): (embryonic stage 15, immunohistochemistry) PMID:1979297

Identifier: FBbt:00001037
Synonyms: dorsal fibers of larval heart
Parent terms: is a embryonic/larval heart visceral muscle cell
